CEBPA 23403033 ChIP-Seq LIVER Mouse
Mus musculus, Enrichr library ChEA 2022

Study: PMID:23403033
Set type: target genes near binding peaks of a transcription factor in ChIP experiments
Resource: https://maayanlab.cloud/chea3/

Genes (454):
Chek1, H6pd, Rabif, Tgm1, Wdr7, Kynu, Cenpl, Samd8, Mrap, Ndufaf4, Foxa2, Dus1l, Slc51b, Thumpd1, Sdhd, Fgb, Rhoa, Lman2, Gcc1, Cep152, Rpl10a, Trib3, Smad6, Icam1, Sphk2,
Calr3, Tbp, Smpdl3b, Nat10, Rasal2, Ppme1, Fip1l1, Cebpa, Mst1, Pcdhgb5, Pnp, Osmr, Pip5k1a, Lcp1, Xtbd1, Bcl6, Rangap1, Ift46, Man2c1, Tecpr1, Psenen, Phkg1, Ormdl3, Serpinf1, Ctsl,
Ift80, Prmt3, Herpud1, P2ry14, Mpc2, Kng1, Slc1a4, Rras, Hnrnph1, Tbrg1, Sarnp, Gc, Tnfsf14, Lrrc61, Incenp, Them4, Becn1, Pcbd1, Trim56, Uqcrfs1, Dhrs9, Dnajb9, Ddx56, Scrib, Ugt3a2,
Bloc1s6, Dhrs7b, Pitpnb, Dars2, Alg1, Map3k8, Ids, U2af1l4, Sumo1, Clec2d, F9, Cpb2, Coq5, Leap2, Map9, Clpb, Saa4, Dhx33, Cd320, Pkia, Trappc1, Slc10a1, Cops3, Hmbs, Abhd11,
Abhd2, Acot1, Tnfaip6, Prkx, Nherf1, Slco2a1, Sack1a, Mrpl54, Aig1, Kcnk13, Ccdc97, Fnbp4, Ttc36, Mis18bp1, Med8, Gadd45b, Ptdss1, Abcc3, Cep128, Saa2, C9, Arid4a, Slc17a5, Serpind1, Etf1,
Ugt1a1, Miip, Gnl3l, Tuba1c, Gpld1, Akap8, Cpsf4, Gaa, Tfe3, Inpp5b, Got1, Atg16l1, Orm1, Srsf5, Plk3, Cps1, Hsd17b13, Ptprk, Vps37c, Tmco4, Tacc2, Sntb1, Krt23, Uvssa, Gsta3,
Klb, Tmed4, Tmem25, Enkd1, Thoc6, Cbx5, Rps6kb2, Mtr, Jagn1, Ranbp10, Gosr1, Atg4d, Rpia, Tmco6, Bms1, Slc35e3, Izumo4, Slc16a5, Smim12, Hnrnpul2, Nfkbil1, Psat1, Usp8, Cks2, Polr2m,
Slc25a48, Lgr4, Riok2, Tmem33, Hpx, Os9, Slbp, Cd2bp2, Prcc, Cnot8, Dhrs7, Hjurp, Plbd1, Cct4, Acp2, Acss3, Rad23a, Srsf2, Steap4, Xrcc6, Tor1aip1, Eif4ebp3, Usp2, S100a1, Smg8,
Mon1a, Hcfc1r1, Cdkn1b, Fbxo9, Acat2, Lrg1, Cep112, Ccp110, Hal, C3, Tm9sf4, Dtymk, Ffar4, Pnkp, Nnmt, Isg20, Pyroxd2, Szt2, Gcdh, Iba57, Armc8, Tmem256, Taf8, Nrg4, Prpf8,
Abhd15, Dpagt1, Hnrnpc, Thsd1, Pcf11, Eif4g1, Eid2b, Saa1, Fam161b, Fga, Kxd1, Ndufs6, Arid5b, Akr1d1, Synpo2, Csnk2b, Vcp, Slc10a3, Xdh, Fam174a, Coq6, Plekhs1, Tert, Ndrg1, Pdap1,
Ptcd1, Prkag1, Atp6v1f, Adam28, Hmgxb3, Ap5s1, Dnpep, Hsd17b10, Xrcc5, Inmt, Agmo, Crybb3, Pdss1, Arl14ep, Dtx4, Snx15, Usp36, Fancl, Etfb, Acadsb, Csnk1d, Rbm39, Slc25a45, Hmox1, Abcc5,
Lmbrd1, Samd12, Ddx24, Snrpd2, Ccdc22, Rhoq, Rbmx, Dph3, Dedd2, Apoh, Acad11, Ogfod1, Cotl1, Canx, Anks4b, Ppp1r15b, Tmem192, Acot4, Dhx58, Drc10, Pemt, Ift56, Gpank1, Fezf1, Apoc3,
Cox19, Atg3, C1rl, Ttll1, Pycr1, Stx6, Atf3, Sf3b2, Haus6, Nostrin, Wdr41, Ikzf5, Meis1, Ubald1, Spty2d1, Alg9, Wdpcp, Cpn2, Ift172, Tnfaip3, Kat7, Ormdl2, Edem2, Tmem115, Irak3,
Exoc3, Cfh, Top1, Slc25a26, Ssr3, Trim39, Mmp19, Serpinc1, Spry4, Mthfr, Slc12a6, Pnpla8, Rpl18, Man1b1, Nisch, Gbp7, Nars2, Hook2, Agtrap, Ranbp2, Nr1h3, Rpl3, Cdnf, Proc, Dram1,
Cnpy3, Rps27a, Gins1, Zbtb48, Cnppd1, Ndufs5, Zfp1, Esrra, Mageh1, Tti2, Fosb, Wdr62, Lztfl1, Maged1, Armc1, Tfpt, Oxnad1, Ampd2, Uqcr10, Ppm1f, Mon1b, Camkmt, Ahsg, Patl1, Rpl41,
Zfyve26, Mxd4, Lmo4, Ces4a, Jmjd8, Zzef1, Oaz1, Coq10b, Slc34a2, Ogt, Taco1, Ruvbl2, Mat1a, Klhl12, Ccdc85b, Per1, Slc26a6, Trmt13, Nrn1l, Cntrob, Katnal2, Rnf39, Arhgap24, Rad21, Trib1,
Hrg, Lcn2, Ttc9c, Zfc3h1, Oplah, Abcf2, Prr13, Cth, Tfdp1, Timm8b, Bud31, Clp1, Apob, Hsd17b7, Insig2, F2, Ppp1r3b, Mgmt, Gpd1l, E4f1, Ttll13, Alg11, Hp, Stk25, Apmap,
Snx14, Rps24, Orm2, Rc3h2, Pdcd10, Enpep, Tnfrsf1a, Fzd8, Slc23a1, Slc33a1, Tmem154, Sptssb, Gckr, Nlrp12, Fem1a, Samhd1, Ppp1r11, Dck, Mdp1, Nudt21, Nup35, Ccdc47, Itga1, S100a13, Bmf,
Commd4, Fbxo32, Pi4k2a, Apba3
